# establishment of apical/basal cell polarity

Organism: Xenopus laevis
Source: Gene Ontology annotations
Aspect: biological process
Evidence codes: IMP mutant phenotype

The specification and formation of the polarity of a cell along its apical/basal axis.

Genes annotated directly (1):
- sfrp5.L (secreted frizzled-related protein 5 L homeolog): acts upstream of or within, IMP PMID:18981481

Identifier: GO:0035089
Parent terms: is a establishment or maintenance of apical/basal cell polarity; is a establishment of monopolar cell polarity
Child terms with annotated genes: establishment of epithelial cell apical/basal polarity (1)
